PMC6547541-13059 2019 1713 MOESM2 ESM.xlsx-Betw DN-Unnamed 77
Homo sapiens, Enrichr library Rummagene signatures

Study: PMC6547541
Set type: gene sets mined from supplementary tables of open-access papers
Resource: https://rummagene.com/

Labelled down (29):
MSX2, NCOA4, NFE2L2, NFKBIL1, OLFM1, OTUD7B, PSMD2, RALY, RELA, SLC9A1, SMAD1, SMARCA4, SMG5, SMO, SNCA, SOD2, SPOP, SREBF2, SRPK1, SSB, TCF3, TGIF2, THOC5, TICAM1, TRADD,
TRAF7, TRIM38, TRPV4, ZC3H12A
